Organism: Homo sapiens
Source: Rat Genome Database disease ontology annotations
Evidence codes: IAGP association of genotype and phenotype

Genes annotated directly (1):
- RNU2-2 (RNA, U2 small nuclear 2): IAGP from ClinVar; IAGP from OMIM; IAGP from ClinVar PMID:25741868

Disease: developmental and epileptic encephalopathy 119
A developmental and epileptic encephalopathy that is characterized by global developmental delay, impaired intellectual development, microcephaly, autistic behavior, and seizures and that has material basis in heterozygous mutation in the RNU2-2 gene on chromosome 11q12.
Identifier: DOID:0051088
Synonyms: DEE119; RNU2-2 RELATED DISORDER
Parent terms: is a autosomal dominant disease; is a developmental and epileptic encephalopathy
